Organism: Homo sapiens
Source: Harmonizome dataset HPO Gene-Disease Associations
Set type: phenotype
Association: gene-phenotype associations by mapping disease genes to disease phenotypes
Measurement: association by data aggregation

Genes (18):
- COL5A1 (collagen type V alpha 1 chain)
- COMP (cartilage oligomeric matrix protein)
- COL1A1 (collagen type I alpha 1 chain)
- CANT1 (calcium activated nucleotidase 1)
- PTEN (phosphatase and tensin homolog)
- MCOLN1 (mucolipin TRP cation channel 1)
- KRAS (KRas proto-oncogene, GTPase)
- AP4B1 (adaptor related protein complex 4 subunit beta 1)
- SKI (SKI proto-oncogene)
- CTDP1 (CTD phosphatase 1)
- FGD1 (FYVE, RhoGEF and PH domain containing 1)
- FBN1 (fibrillin 1)
- HRAS (HRas proto-oncogene, GTPase)
- CDT1 (chromatin licensing and DNA replication factor 1)
- SH3PXD2B (SH3 and PX domains 2B)
- COL5A2 (collagen type V alpha 2 chain)
- COL1A2 (collagen type I alpha 2 chain)
- XYLT1 (xylosyltransferase 1)

Set: genu recurvatum
An abnormally increased extension of the knee joint, so that the knee can bend backwards. (Human Phenotype Ontology, HP_0002816)
Link: http://compbio.charite.de/hpoweb/showterm?id=HP:0002816
